Gene set: PMC4407272-elife06857s001.xls-MITF Partners CAF-MITF Partners MITF
Species: Homo sapiens
Database: Enrichr library Rummagene transcription factors
Study: PMC4407272
Set type: gene sets mined from supplementary tables of open-access papers
Resource: https://rummagene.com/

Genes (338):
AATF, ABCF2, ABCF2-H2BK1, ACSL4, ACTA1, ACTL6A, ACTN1, ADAR, ADNP, AHCTF1, AKAP8, AKAP8L, ALDH1B1, ANXA1, ARID5B, ATAD2, ATP1A1, ATP1A2, ATP1B3, ATP2A2, ATP5F1C, ATP5PO, BAG2, BAZ1B, BCAP31,
BNC2, BPTF, BRCA2, C1QBP, CBX1, CBX3, CCAR2, CCT3, CCT6A, CEBPB, CENPB, CHAF1B, CHD4, CHD6, CHD7, CLPX, CLTC, COPA, CTAG1A, CTAG1B, CTNNB1, CTSB, CUX1, DAP3, DBN1,
DDB1, DDOST, DDX17, DDX21, DDX23, DDX27, DDX39A, DHX15, DNAJA1, DNAJA2, DNAJB11, DNAJB6, EFTUD2, EHMT2, EIF3A, EIF3D, EIF3L, EIF3M, EIF4A1, EP400, ERAL1, FASTKD2, FASTKD5, FBLL1, GATAD2B,
GNAL, GNL2, GNL3, GTF3C1, GTF3C4, GTF3C5, GTPBP4, HACD3, HADHB, HASPIN, HDAC1, HDAC2, HEATR1, HNRNPF, HNRNPL, HNRNPM, HNRNPUL2, HSP90AB1, HSP90AB3P, HSPA1A, HSPA1L, HSPB1, HSPH1, HYOU1, IDH3A,
IDH3B, IGF2BP2, IGF2BP3, ILF3, INTS12, KDM1A, KHDRBS1, KIF18B, KIF20A, KIF23, KNL1, KPNA2, KPNA4, KPNB1, LAS1L, LGALS3BP, LIG3, LMNB1, LRRC59, MAGEC2, MAP7D1, MATR3, MCM3, MCM5, MCM7,
MDN1, MITF, MRE11, MRPL23, MRPS27, MSH6, MTA1, MTA2, MYL6, MYO1B, MYO9B, NAT10, NCOR1, NDUFS1, NDUFS3, NFYC, NOC4L, NOL9, NOP14, NOP2, NOP56, NOP58, NUMA1, ORC1, PARP1,
PBRM1, PCBP1, PCBP2, PELP1, PES1, PHB1, PHB2, PLEKHA5, PLEKHO2, PLK1, PML, POLR2A, POLR2B, PRKDC, PRPF19, PRPF6, PRR14L, PSMC2, PSMC3, PSMC5, PSMD1, PSMD11, PSMD12, PTBP1, PTCD1,
PUM3, RAB10, RAB32, RAB38, RAB7A, RACK1, RAD51, RALY, RALYL, RANBP2, RAP1B, RAP1BL, RBBP4, RBM39, RBMXL2, RCN2, REV3L, RFC1, RFC2, RFC4, RFC5, RFX1, RPL11, RPL12, RPL13,
RPL13A, RPL14, RPL15, RPL18A, RPL19, RPL23, RPL24, RPL27A, RPL3, RPL31, RPL38, RPL4, RPL6, RPL7, RPL7A, RPL8, RPL9, RPLP0, RPLP0P6, RPLP1, RPN1, RPN2, RPS11, RPS13, RPS14,
RPS15A, RPS16, RPS17, RPS18, RPS19, RPS2, RPS20, RPS23, RPS24, RPS25, RPS27, RPS3, RPS3A, RPS4X, RPS6, RPS7, RPS8, RPS9, RRS1, RSL1D1, RUNX3, RUVBL1, RUVBL2, SATB1, SEC22B,
SETX, SGO2, SLC25A13, SLC25A3, SLFN5, SMARCA1, SMARCA4, SMARCA5, SMARCC2, SMARCD2, SMC1A, SMC3, SND1, SNRNP200, SON, SOX10, SPEN, SRSF10, SSRP1, SSX1, SSX2, SSX2B, SSX3, SSX4, SSX4B,
SSX5, SSX6P, SSX7, SSX8P, SSX9P, STT3A, STX7, SUPT16H, SYNCRIP, TARDBP, TBL3, TCERG1, TCF7, TCF7L2, TEX10, TFAM, TFE3, TFEB, TFEC, TIMELESS, TIMM50, TMEM109, TMEM33, TOP2A, TOP2B,
TRIM24, TRIM27, TRIM28, TRIM33, TRIM63, TRMT10C, TRRAP, TUBA1A, TUBA4A, TUBB, TUBB1, TUBB2A, TUBB3, TUBB4B, UBC, USP11, UTP14A, UTP14C, UTP4, VDAC1, VDAC2, VDAC3, VTN, WDR3, WDR36,
WDR43, XRCC5, XRCC6, ZBTB20, ZBTB38, ZC3H11A, ZC3H11B, ZEB2, ZMYND8, ZNF281, ZNF609, ZNF644, ZNF687
